Organism: Homo sapiens
Source: Harmonizome dataset DisGeNET Gene-Disease Associations
Set type: disease
Association: gene-disease associations curated from genetic association studies
Measurement: genetic association by data aggregation from genome-wide association and other genetic association studies

Genes (29):
- AFP (alpha fetoprotein)
- ANOS1 (anosmin 1)
- CFTR (CF transmembrane conductance regulator)
- FGFR1 (fibroblast growth factor receptor 1)
- FRAS1 (Fraser extracellular matrix complex subunit 1)
- FREM1 (FRAS1 related extracellular matrix 1)
- FREM2 (FRAS1 related extracellular matrix 2)
- GDNF (glial cell derived neurotrophic factor)
- GEN1 (GEN1 structure-specific endonuclease)
- GREB1L (GREB1 like retinoic acid receptor coactivator)
- HNF1A (HNF1 homeobox A)
- HOXD11 (homeobox D11)
- IFNG (interferon gamma)
- IFT27 (intraflagellar transport 27)
- IRF6 (interferon regulatory factor 6)
- ITGA8 (integrin subunit alpha 8)
- MARS1 (methionyl-tRNA synthetase 1)
- NOTUM (notum, palmitoleoyl-protein carboxylesterase)
- PAX2 (paired box 2)
- RAB40B (RAB40B, member RAS oncogene family)
- RARA (retinoic acid receptor alpha)
- RET (ret proto-oncogene)
- SERPINA4 (serpin family A member 4)
- SIX1 (SIX homeobox 1)
- SLA2 (Src like adaptor 2)
- SOX8 (SRY-box transcription factor 8)
- SOX9 (SRY-box transcription factor 9)
- TGFB1 (transforming growth factor beta 1)
- UPK3A (uroplakin 3A)

Gene set: Renal Adysplasia
Link: https://www.disgenet.org/browser/0/1/0/C1619700
